Organism: Homo sapiens
Source: Harmonizome dataset DisGeNET Gene-Disease Associations
Set type: disease
Association: gene-disease associations curated from genetic association studies
Measurement: genetic association by data aggregation from genome-wide association and other genetic association studies

Genes (10):
- CCL8 (C-C motif chemokine ligand 8)
- CHMP2B (charged multivesicular body protein 2B)
- CYBRD1 (cytochrome b reductase 1)
- DMRT1 (doublesex and mab-3 related transcription factor 1)
- HEPH (hephaestin)
- HFE (homeostatic iron regulator)
- SLC11A2 (solute carrier family 11 member 2)
- TF (transferrin)
- TFR2 (transferrin receptor 2)
- TMPRSS6 (transmembrane serine protease 6)

Gene set: Hfe-Associated Hereditary Hemochromatosis
Link: https://www.disgenet.org/browser/0/1/0/C2827503
